TRAMP-dependent tRNA surveillance pathway
Arabidopsis thaliana, Gene Ontology annotations

A nuclear tRNA surveillance pathway, dependent on the TRAMP exosome adaptor and the nuclear exosome.

Identifier: GO:0071038
Parent terms: is a nuclear RNA surveillance; is a tRNA surveillance
Aspect: biological process
Evidence codes: IBA biological aspect of ancestor

Genes annotated directly: involved in, IBA (7):
- AT1G54440 (Polynucleotidyl transferase, ribonuclease H fold protein with HRDC domain-containing protein)
- AT1G60080 (3'-5'-exoribonuclease family protein)
- AT2G32415 (Polynucleotidyl transferase, ribonuclease H fold protein with HRDC domain-containing protein)
- AT5G35910 (Polynucleotidyl transferase, ribonuclease H fold protein with HRDC domain-containing protein)
- CER7 (3'-5'-exoribonuclease family protein)
- RRP4 (ribosomal RNA processing 4)
- RRP45a (ribonuclease PH45A)
